positive regulation of protein localization to membrane
Sus scrofa, Gene Ontology annotations

Any process that activates or increases the frequency, rate or extent of protein localization to membrane.

Identifier: GO:1905477
Synonyms: positive regulation of protein localisation in membrane; positive regulation of protein localization in membrane; up regulation of protein localisation in membrane; up regulation of protein localization in membrane; up regulation of protein localization to membrane; up-regulation of protein localisation in membrane
Parent terms: is a positive regulation of cellular process; is a positive regulation of protein localization; is a regulation of protein localization to membrane
Regulates: positively regulates protein localization to membrane
Child terms with annotated genes: positive regulation of protein localization to plasma membrane (38); positive regulation of protein localization to ciliary membrane (1); positive regulation of receptor clustering (6)
Aspect: biological process
Evidence codes: IEA electronic annotation

Genes annotated directly (3):
- DSG3 (desmoglein 3): involved in, IEA
- PDZK1 (PDZ domain containing 1): involved in, IEA
- PKP1 (plakophilin 1): involved in, IEA

Further genes annotated to more specific terms (44):
- ACSL3 (acyl-CoA synthetase long chain family member 3)
- AKAP5 (A-kinase anchoring protein 5)
- ARF6 (ADP ribosylation factor 6)
- ARHGEF16 (Rho guanine nucleotide exchange factor 16)
- ATP2B4 (ATPase plasma membrane Ca2+ transporting 4)
- CD81 (CD81 molecule)
- CIB1 (calcium and integrin binding 1)
- CLIP3 (CAP-Gly domain containing linker protein 3)
- CLN3 (CLN3 lysosomal/endosomal transmembrane protein, battenin)
- CNPY4 (canopy FGF signaling regulator 4)
- CNST (consortin, connexin sorting protein)
- DPP10 (dipeptidyl peptidase like 10)
- DSG1 (desmoglein 1)
- EFCAB7 (EF-hand calcium binding domain 7)
- EPHA2 (EPH receptor A2)
- EZR (ezrin)
- GPER1 (G protein-coupled estrogen receptor 1)
- ITGA3 (integrin subunit alpha 3)
- ITGB1 (integrin subunit beta 1)
- KIF5B (kinesin family member 5B)
- LAMA1 (laminin subunit alpha 1)
- LRP4 (LDL receptor related protein 4)
- MESD (mesoderm development LRP chaperone)
- MUSK (muscle associated receptor tyrosine kinase)
- NKD2 (NKD inhibitor of WNT signaling pathway 2)
- PGRMC1 (progesterone receptor membrane component 1)
- PLS1 (plastin 1)
- PRKCI (protein kinase C iota)
- RACK1 (receptor for activated C kinase 1)
- RAMP3 (receptor activity modifying protein 3)
- RANGRF (RAN guanine nucleotide release factor)
- SPTBN1 (spectrin beta, non-erythrocytic 1)
- SQSTM1 (sequestosome 1)
- STAC (SH3 and cysteine rich domain)
- STAC2 (SH3 and cysteine rich domain 2)
- STAC3 (SH3 and cysteine rich domain 3)
- STX4 (syntaxin 4)
- TNF (tumor necrosis factor)
- TNFAIP6 (TNF alpha induced protein 6)
- TREM2 (triggering receptor expressed on myeloid cells 2)
- VIL1 (villin 1)
- WNK3 (WNK lysine deficient protein kinase 3)
- WNT3A (Wnt family member 3A)
- ZDHHC5 (zinc finger DHHC-type palmitoyltransferase 5)
